Organism: Rattus norvegicus
Source: Rat Genome Database disease ontology annotations
Evidence codes: ISO sequence orthology

Genes annotated directly (1):
- Rapsn (receptor-associated protein of the synapse): ISO from OMIM; ISO from ClinVar PMID:11791205

Disease: fetal akinesia deformation sequence syndrome 2
A fetal akinesia deformation sequence that has material basis in homozygous or compound heterozygous mutation in the RAPSN gene on chromosome 11p11.2.
Identifier: DOID:0111378
Synonyms: FADS2; fetal akinesia deformation sequence 2
Parent terms: is a autosomal recessive disease; is a fetal akinesia deformation sequence syndrome
